Organism: Drosophila melanogaster
Source: Alliance of Genome Resources curated wild-type expression
Further genes annotated only to more specific terms: 957

Genes expressed here (2):
- en (engrailed): (embryonic stage 14, immunohistochemistry) PMID:12702651; (embryonic stage 13, immunohistochemistry) PMID:12702651
- Wnt5 (Wnt oncogene analog 5): (embryonic stage 11, immunohistochemistry) PMID:7883074

Structure: neuromere
A segmental subdivision of the nervous system.
Identifier: FBbt:00005140
Parent terms: is a segmental subdivision of organ system; part of central nervous system
Child terms with annotated genes: larval neuromere (357); protocerebrum (835); deutocerebrum (281); tritocerebrum (52); abdominal neuromere (45); embryonic neuromere (26); adult neuromere (762); thoracic neuromere (26); gnathal neuromere (5)
